SALL3 (spalt like transcription factor 3)
Homo sapiens, RegNetwork

Targets (2):
- DNMT3A (DNA methyltransferase 3 alpha)
- HDAC9 (histone deacetylase 9)
